Organism: Homo sapiens
Source: TFLink, small- and large-scale evidence (part 3 of 4)

Targets, continued:
HMGXB3, ZNF233, ZNF155, GALNT11, MARCHF3, PI4KB, ZFAND2B, ZBTB45, CDC42EP3, SACM1L, THBD, FA2H, PGK1, CCDC18, RAP2A, RFC3, TEDC1, NAP1L1, KIF15, FLNB, TMEM14A, RNASEH2C, SLC35E1, ZFP36L1, ACOT2,
TFAP2A, HOXC13, DNMT3B, BACH2, PLA2G4F, LYPD2, TZMP1, GUCY1B1, DTYMK, GNA12, KCNB1, ZNF511-PRAP1, CEP135, ATG4B, TRPM1, ADSS2, NVL, SOWAHC, BLVRA, ACTR6, PARL, APOF, TIMM22, KLHL5, AIG1,
ZNF334, GGN, KLHL8, SCD, CCDC194, LY6K, ZNF37A, CHD4, AP5S1, PLEKHG4, NUDT6, UNC5B, TPD52L2, DCAF1, RGL3, TMEM229A, ARVCF, BCAM, CDHR2, NSMCE1, NEDD4L, BHLHA15, PTPRA, EXOC3L2, ELL3,
EIF4EBP1, AKAP19, ASCC2, SNX24, PPP1R12C, SSR2, ZNHIT1, HSPA14, ATP4A, ZDHHC12, CBX8, PSENEN, ELK3, PHLDB1, MRGPRE, RBM20, TGDS, RRP9, PTPN21, PDZD2, SRGAP1, CCND3, SCAMP4, TMEM140, TRGJP,
POLE2, TNS1, ARL4D, KRIT1, PDZRN3, IMPDH2, NUMB, FKBP5, CSH1, TRAFD1, TACSTD2, GPR137C, ZNF746, STRIP2, SRD5A1, PXMP4, VPS36, SSH1, CLIP2, UGT2A3, EEIG1, OSGEP, CHRND, CAMK2N1, CACNG4,
SOCS4, FAM107A, EEF1AKMT1, GRB2, ZGLP1, TMEM132A, ALG3, CNTN1, MXRA8, ACAD10, AREL1, DCUN1D5, SAMD8, HINFP, CCDC126, NPLOC4, MSRB3, ZNF646, MEF2C, DHRS4L2, DNPEP, NPTX1, GPRIN2, CYGB, EML4,
ERCC3, TXNL1, RPS15, ATOH1, GNB3, FAM81A, ABHD16A, KCNA7, GNAO1, TIGD2, YJU2, SARS1, C17orf58, PLPP2, H2BC13, TATDN3, FAM241B, CHI3L1, KLHDC2, ANO8, AKAP9, GRK4, DSC2, GPR39, PRSS33,
WDR37, PHF14, ZNF467, ZNF862, HLA-DOA, SMC4, GEM, VEZF1, COL13A1, LCTL, PHLDA1, USP38, PTGDR2, PAQR5, SLC2A4RG, AQP11, NUDT14, BTNL9, TIMM8B, NIPBL, MBOAT7, FDXR, SH2D4B, ENPP5, ARID1B,
H2BC26, TMEM45A, PKD1, ZMAT4, NUFIP2, DPM1, TEAD3, RASSF4, ENTPD5, CTDSPL2, SALL4, CD55, SMPD1, TAMALIN, IRX3, RASD1, SLX9, SLC4A1, TBC1D17, METTL9, CRACD, SOX13, NBPF11, SDF2, CLSTN3,
ABHD10, TACC3, CYB561D2, SCN7A, ARL6, STAMBP, DCK, MAP2K3, UBFD1, TENT5D, RNASEH1, CEBPA, CLIC1, SMCR8, HNRNPAB, FASTK, SAXO6, KIAA0825, PSMD5, ABHD8, TMEM106C, CEP152, ARMC7, GALNT4, NXPH1,
FABP1, EEF2, ARID5A, SLC67A1, BLOC1S1, IL6, DCBLD2, LIAS, NEUROD4, FEM1A, CFH, ERP29, ODAD4, USP7, CHURC1-FNTB, NOX5, MYORG, ST8SIA2, GDPD5, XDH, TMEM208, IGHV3-16, TSPAN5, TRAJ40, ASCL5,
CEP112, RETREG1, DCAF7, MPPE1, IGLV3-22, CTSF, PDCL3, IDS, IQSEC1, AP1S1, RAB37, INAVA, MRAS, ZNF485, RPS28, PLEKHA3, KIN, THOC3, CUL4B, TMEM82, SNRPD2, ARSD, SEC22B, NECAB2, H1-4,
C2CD2, ANKRD40, LSM2, NFATC2, ERCC8, ERVFRD-1, ZNF407, RUFY2, SPTA1, CD19, HTT, SCGB2A2, TCOF1, PPP4R3A, RPS3, KREMEN2, DCLRE1B, NSD1, LRTM2, HMG20A, TBC1D1, BLOC1S5-TXNDC5, MAFB, COL5A1, SRSF3,
ZNF837, MORC4, NCAPH2, PAK4, HYAL3, GMPPB, NBAS, SNRNP35, TRH, ZNF816, GOSR2, MDH2, ERLEC1, DCPS, PLA2G3, NYX, CCR3, LATS2, TMEM254, FUNDC1, USE1, KDM3B, DRC4, PEX2, IDE,
KRI1, CAPRIN1, FASN, NDUFAF7, DPYSL5, STIP1, COX18, SUGT1, ITPKC, KHDRBS3, ZAP70, NLN, TIAL1, PFKM, TMEM41B, WDR45B, GSAP, SP7, ZNF239, AVPR2, VRK3, RNMT, TPRKB, NTSR1, NBPF19,
ZNF432, WEE1, CCDC77, GTPBP4, GALNT5, HPD, RPP25L, ADAM22, PROB1, DOC2B, TDH, USB1, FGF2, UBAC2, STON1, ZNF263, FMNL2, SRCAP, EIPR1, KCP, GRK1, TCTN1, H2AC6, ATRN, POLR1D,
KLK15, COQ8A, PPM1G, PARS2, ACTG1, UBE2E1, SEMA7A, ZBED11, CNOT6L, LATS1, ACOT8, CD44, AMT, PIGL, IKZF2, MCRS1, NINL, SIRAL2, MMAB, NES, FKBP2, HSF1, CSTF1, IDI1, ZNF510,
PCK2, TCF7L2, EXO5, GNL3, ISM1, ELF4, CLIC2, MTX1, CCDC9B, TTLL4, NEU1, ZMIZ1, THRB, MAN2A2, ODF2L, STAM2, SDE2, TSPAN32, METTL14, SLC2A6, PRKRA, KRT19, C11orf71, MAP2K2, IP6K3,
DPEP2, KCTD2, TTYH1, SEMA6D, PGBD1, MUSTN1, AJAP1, RASL10A, RPA1, ICAM3, TOR1A, RFX1, IL17C, GFOD1, NMT2, PLCXD3, TMEM175, FOXA1, DRC8, FLAD1, UBE2D3, PSPC1, NCLN, IBTK, REXO5,
RNF151, TBCK, HJURP, GRM8, ARFGAP2, APOA5, EXOC7, RPS6KA5, ARMH1, RHBDF1, ATP4B, ZDHHC4, NUP54, TREM1, IGBP1, MTUS1, SLC39A5, LEPROT, KBTBD8, DGKA, SLAIN2, TES, TOP6BL, SULT1C2, ITPRIPL2,
OGA, MYADM, ZNF12, SIDT2, VOPP1, RASGEF1B, GGA1, STPG1, P4HA2, ZBTB12, NMB, TSLIG3C, RALGAPA2, USP48, IRAK4, MTF1, GAS2L1, PMFBP1, BMP3, DNAJC14, CCHCR1, ANKRD36, PTGER4, ALB, ZNF783,
DOCK5, YWHAZ, TRAJ49, ZNF79, CTSL, SUOX, CROT, KCTD20, SCIN, KRTDAP, PYURF, LRWD1, RND1, KAZN, AQR, UBTF, SLC44A4, LIAT1, KIF16B, MAN2C1, TAFA3, TRAPPC3, TRGV3, MALSU1, C1QTNF3,
UBQLN2, CBS, GAS1, BEND6, CMSS1, IQCB1, PROM2, DKKL1, NPSR1, IL17B, SLC12A8, CENPB, GCC2, SLC10A1, SLC17A2, IGF2BP1, SGPP1, MCUB, ZNF324B, MSRB1, SRFBP1, MCMDC2, ZFP91-CNTF, ABHD18, C11orf21,
EPHA2, GPD2, TMEM259, LCK, THAP6, XPA, MPHOSPH9, HSD17B7, MACROD2, LTBP3, PIGF, SLC16A7, DNAH14, KLRK1, MKNK2, DSCR4, EBNA1BP2, MGAT5, SH3KBP1, FFAR2, PPM1K, HAGH, SLC30A4, OSM, ZC3H13,
OXA1L, TTC13, FBXO30, FOXC1, PRPS2, MTSS2, TMEM185B, RGP1, EIF2AK3, MRPL57, PTPRG, TAF4, NRBF2, FCF1, MID1, PHTF2, AGPAT1, DDHD2, GMPR2, SCCPDH, TMEM9B, HSPB1, FAM124A, TWIST1, METAP1D,
HNRNPK, GATAD1, WDR70, UPB1, ZNF443, NETO2, MET, DNA2, THRAP3, PSME1, PDIK1L, NUDT2, COXFA4, EDEM3, TRPC4, CSNK1G1, DDIT3, CDC42BPA, TMEM278, PCYT2, TNPO2, PDE2A, CFLAR, ACTR3C, RAB32,
CCDC61, PLEKHF2, FEM1B, CD151, RNF38, METRNL, PRDM10, ATP6V0B, EEF1AKMT3, SLC22A4, MLH1, LRCH3, TMEM33, SETD2, MTX3, LYRM9, DAAM1, SLC4A11, BHLHE41, FGR, SLK, RNF167, RTL6, NOP9, CELF4,
VIL1, MOSPD2, RPL14, UBE4A, FBXO32, SPA17, SH3BGR, CNBD2, CDON, ZFP14, CDC14A, TMEM128, RGS12, MEGF10, NAT14, ZFYVE21, CFAP68, ADAP2, POLR1F, ENAH, NIPA2, ALYREF, KLK4, GFI1B, TRIM24,
NINJ2, FUT9, PRORP, TFAP2C, EIF2S2, PITPNM1, EEF1AKMT2, NDUFB10, GPCPD1, MAPKAP1, FBXO22, DCAF8, TOMM22, DEGS2, BUB1B, H2BC18, ZNF564, UIMC1, PAF1, FBLN5, SBK3, PRELID3B, SCUBE3, WIPI2, SOX12,
SUSD3, SESTD1, STK38L, PLA2G12B, MAGEB1, PPIP5K2, SHQ1, ESAM, FCN2, ROR2, UFC1, MAPKAPK5, PLAGL2, VTI1B, LSM7, CAPN10, CREBZF, DLD, IGFALS, TESK1, MACROH2A2, VTCN1, NHS, PNISR, OGFR,
NME1, ATOX1, ITIH1, CC2D1B, MMP21, GPR63, PTPN4, ADAT2, ATP5F1E, CTSC, DUSP9, SLC39A11, SNAP23, ZNF367, DOCK11, PER3, S100A4, CCDC181, CRADD, HSD11B2, KPNA4, WFDC1, EYS, SERPINF2, EPHX3,
VEGFA, SRPRA, PTGS1, COL1A2, RELL2, APOA1, DNAJC4, E4F1, CCDC149, SLC17A7, TOR1AIP1, SCMH1, SMAD9, CAVIN2, CXCL16, CLK4, HAX1, MSRB2, POC1B, SMYD4, FGF13, GABRB1, KRT80, RAP1B, MCMBP,
NANOS2, SLC6A4, MT1X, FBXO45, DGKZ, LACTB2, PHACTR2, SLC18B1, CDR2L, GGNBP2, SPCS3, RNF145, PPP6R2, WDR17, BCR, DNAJC27, TMEM51, GORAB, SCAF8, DNASE2, MTREX, RPS9, KRTAP10-5, TMC4, ZNF771,
RAB7A, MUS81, KBTBD3, TMEM203, GCC1, PTRH2, COL18A1, PRMT5, CSAG1, RPF2, ALG8, ETV5, ATXN10, MROH1, TRMT61A, NECTIN1, SH3BGRL2, PAX7, AAR2, KCNK4, KDM5C, ZNF136, IGLJ6, ZNF302, ADGRB2,
TUBAL3, KIFAP3, SPMIP8, SSBP4, SERPINE2, RAMP2, EHF, KIAA0232, AK3, FBN1, HSPBAP1, FAM89A, EEF1D, ITGB3BP, SLC29A1, SMC6, ZNF600, KCNK9, VBP1, ABI2, SLFN11, ARRDC2, XKR9, TRMT13, ANKRD13C-DT,
BLOC1S5, SLC6A12, PTPRJ, PEX7, PLA2G4B, CYB5B, SYCP2, EIF3M, CCDC62, SPARC, RFNG, CFAP300, KHSRP, RCN3, FCMR, FRAT2, TRAPPC1, EPB41L4B, IFITM1, ZBTB17, PRRG2, PIGH, IZUMO4, RSBN1L, P2RX5,
TINF2, SLC26A5, FUBP3, ELOF1, RABL6, LGALSL, UGT8, NPRL2, ALPK2, RNF114, DHX29, CABIN1, SLC9A7, SLC27A5, MAP1LC3B2, PLAC1, NAPRT, PDK4, LAMTOR2, ANTKMT, LRP3, RNF121, AFP, PPIL2, FAM50B,
SMARCD2, CDKN2D, ABCA5, COL4A3, KCNH4, GABARAPL1, MYBPH, SOD1, UPF1, F8, CYBA, QNG1, MYRF, PEX16, CLEC2D, GNAI3, SUB1, RBP4, CTNNA1, SAP18, NCS1, NIN, RENBP, ATP5F1A, KDM6A,
NAALAD2, CA5A, SLC30A9, PRICKLE2, ACBD3, PLCB1, AIMP1, GAK, TMEM183A, FBXO25, RNF19B, KIF12, CTU2, ZNF491, NGLY1, PDE4A, PI4K2A, YME1L1, EHBP1, ZDHHC2, ATP10D, ZNF572, SPACA6, MIF4GD, ELOVL1,
GRK2, MICOS10, SIRT5, ABCC11, RAP1GAP, CIMIP2C, RAB11FIP3, MRPS34, CLDN9, PXDC1, MECR, GDF1, ATXN7L1, AP1M2, GHDC, IRAK2, MRPL4, PCF11, TSPAN9, PLCB2, PYDC1, POLH, ACD, SNTB2, BLVRB,
USP33, OGFRL1, DNAJB12, UGDH, PLD2, AK4, PRKAG2, FUT7, S100A16, RECQL4, MYL12B, CTDNEP1, ZNF678, ITGB7, TRIM11, CSKMT, FAM9C, NR1H2, APLF, COL4A4, GHRL, TLCD3B, CCND1, ILK, ZNF836,
EAPP, ACOX3, C1orf216, NAGA, SF3B1, RRAD, SLC39A9, SPPL2A, RBIS, HELZ, COL23A1, PFN4, ACY1, SVOPL, RAB8A, CSHL1, SLC35F1, TRPM4, RCOR3, MARCHF8, NPC2, GLUD1, STK17B, MSLN, LRRC57,
UBE2B, ZNF543, BPI, ESPNL, UROD, SERPINA11, DYNC2I1, ZNF343, DUSP12, CFAP418, UMODL1, ZNF383, IFT140, MROH8, CALD1, NME3, WNT2B, RAB3B, CPNE6, ABHD3, PRPF19, SFRP2, GTPBP3, CCL4, BMP8B,
CORO1C, LOXL3, NREP, TEX56P, GATD1, HDIP1, AGR3, TNFSF9, GNA14, C19orf85, TMEM184C, SLC16A3, CEP43, SMIM29, USP18, NAMPT, SLC8A2, CCL23, NLRC5, SFTPB, SEPSECS, SIRT7, HTATSF1, MAP4K4, TMIGD3,
NT5DC2, IL16, CDKN2A, FBXL14, TCEA2, KRT82, MAPKAPK3, GPT, LINS1, TPD52, QRSL1, ZNF791, APBA3, APPBP2, FIG4, CMTM3, LSR, SLC15A4, TRAF3IP2, ENO2, CNGA1, CLDN11, RTEL1-TNFRSF6B, HSD17B12, C18orf32,
TMEM44, TRIT1, NFKB1, ANKRD42, CNTN2, SPAG4, PABPN1L, PWWP2B, SNTG1, LY6G6F, GHSR, BCCIP, TLR5, DENND2C, SLC39A8, QTMAN, MANEAL, TRIM32, TLE1, CCDC185, CTU1, CLDN23, CBFB, RPL27, PRNP,
DOCK8, ITPK1, ZBTB16, NLRX1, LEPR, ARL6IP4, BEST2, GIPR, TGIF2-RAB5IF, MSMO1, WDR54, MOCS1, ARID1A, SUCLA2, MCRIP2, ARL2BP, ZNF668, CYBRD1, KRT10-AS1, POLR2K, VMAC, GRIN1, ORAI3, OLA1, CCL26,
UBE2H, MRNIP, POU2F1, TPMT, ALG9, EFCAB11, AFDN, POLA2, DISC1, DOC2A, TRIM17, COL22A1, MMP14, C2orf76, ZNF875, CDK1, SOWAHA, EHMT1, PAK3, ZDHHC20, TFAP2E, LEPROTL1, LCAT, GTPBP8, ITGB1BP1,
PIP4K2C, MYO15B, DDX19B, ZCCHC10, TFG, KRT5, NDST3, ERMN, UBE2E3, PRR11, RBP1, MYH14, PPP2R5E, PPP1R14D, COLEC11, MARCHF4, DYM, FERRY3, ARL1, ITPA, ADAT1, MAN2A1, VMA22, SLC25A29, CSMD1,
UBA6, BRWD1, DERPC, STIM1, OTULINL, CHMP4C, MMD2, MBOAT2, KLF16, ZNF174, ADCK2, PRCP, ICAM1, SLC51B, MOB2, RGCC, ZNF585B, SPACDR, CD300H, GNAZ, TMEM169, ABI3, UPK1A, STXBP6, BAZ1B,
PPP4C, PHB1, FANCD2, OTUD7B, HTR1B, SKIC2, CUL1, STK32C, PCBP4, CENPE, GFRA1, ZBTB37, AK9, PTPMT1, STIM2, PUSL1, STXBP4, PIKFYVE, TMEM213, INHBE, TIMELESS, SLC34A1, SARS2, HS3ST6, NUCLEOLIN,
KPTN, TOR4A, OIP5, MRPS18A, RASL12, HPGD, MCM10, PELO, AMH, DZIP3, GAMT, WBP2NL, C3orf52, SLC2A1, SENP1, SHMT1, GYPE, C9orf50, COA1, PPP2R5B, CA9, FGF22, ZSWIM8, TMEM134, H2AC4,
CDPF1, GPR156, LUM, ERCC5, ABHD14A-ACY1, SETD6, FH, SAC3D1, NCK2, MSANTD1, KMO, CYP51A1, CNIH2, MFAP3L, SLC27A1, BOK, LINGO4, SUPT16H, ABCD4, KRT222, WDR97, MPPED2, ZNF189, AIDA, VPREB1,
CIAO2B, UNC5CL, RBBP7, RHAG, MED15, C5orf63, ALS2CL, FBXW2, BORCS8, CAPN3, ARHGAP27, ISCA1, SRRT, PIP5K1B, KIF1B, NFYA, TLX3, PICALM, SLC35A3, KSR2, TNNI1, PGAP2, PRR16, PSME3IP1, SDC4,
FBXO11, DDRGK1, OBI1, CCDC86, ANKS1B, IGSF11, MADD, CRYBG2, KRT16, KYNU, EMX1, PDCD7, CSNK1E, TBC1D14, TMEM161B, MYBPHL, RGPD8, E2F7, MEDAG, CAV1, DRAXIN, C9, ZNF713, MID1IP1, MSI2,
TMED8, TYMP, PMIS2, TSEN2, DNAJB14, RAPGEF5, ARPIN, GPATCH2L, ZBTB39, CMAS, C2orf92, MAGEA12, SNX1, CD63, ZNF628, ACACA, SLFN5, ETFDH, DNAH11, CDC42BPG, RNF146, SPCS1, SMYD3, TM2D2, PREX1,
AIRIM, ZNF462, TDRD1, HAUS6, PRR19, FGD1, BMP2K, XPO4, TAS2R41, CRABP2, USP12, ZNF697, ABCG2, CACNA1A, NOB1, HRH2, METTL22, ECHDC3, NFYC, DDX39B, CSNK1A1, TP53INP2, PLCXD1, C1QTNF8, RASD2,
SETMAR, GRHL1, RAD9B, DNAJA1, WDR19, MLLT10, MIS18A, RNPS1, FCN1, MRPL10, CKS2, ZNF273, GATM, CMTR2, HSPA6, MASP2, ESPL1, GPRIN3, SLFNL1, SCUBE1, B3GNT3, CLCN7, TAX1BP1, VILL, CDKN2B,
PHLDB3, NKAIN2, GGH, UXS1, NFKBIZ, POLR2D, ARIH2, IGFL2, ATG2A, PRRT1B, DUS4L, TACR1, DEPTOR, RASL10B, TRIM54, ERH, PCM1, FBXO47, SSBP1, CTH, NEFL, TBX18, SLC16A2, HSPA9, KCTD14,
PGM2, CMTM4, SLC38A8, PRSS36, GMEB2, DPF3, STRADA, CCSAP, SPAG16, ZNF337, RHBDD2, TENM4, EPHB3, TBC1D31, FMR1, DENND6A, CFAP77, ZNF804B, PATZ1, RD3L, WIPF2, AQP5, UTP11, NSMCE4A, HOXA6,
HIC2, DNMT3A, LAP3, IFFO2, ZNF682, RNF4, TEPSIN, WDFY1, GRAMD1B, ACTA1, EDIL3, PLA2R1, MYH6, PRDX6, FHAD1, NBL1, PPIF, ST7, ABCC3, SOHLH2, MAP4K2, TPSD1, ANPEP, TNFRSF12A, HNRNPU,
KLHL22, FGD3, POLR1C, PPARD, MFSD6L, ALPK1, CAMK1D, ASMTL, CEACAM5, CTSO, CHAT, DAXX, DOLK, METTL21A, CXCL12, RRS1, KICS2, LINGO1, CAPN8, LIFR, C8orf74, TAF1C, DBP, PDS5B, DUSP16,
PAQR4, MAST1, DTWD2, PDX1, RAB11FIP1, TMEM11, TMEM186, NDUFS3, TIGD7, LGALS9, ONECUT3, DENND5B, ZNF253, ICE1, MARK2, DSCAML1, SYT8, SDHD, ZSCAN12, HCCS, ASS1, DTD1, NPC1, SYMPK, FAT4,
MCC, FARSA, HYKK, ASCL2, ANKRD13A, MOV10L1, PFKFB2, KRT8, DRC9, TAF11, LAPTM5, CCP110, RPSA, RALGPS2, SNX11, CIMIP7, SHPK, ADNP, C1orf159, ST6GALNAC1, MCAT, IKZF4, BRME1, MIPEP, ADGRV1,
PNRC2, ZNF221, BRD7, ANO2, LCE1C, CPOX, TTC39A, PLA2G6, MYO18A, BTBD9, GAL3ST1, SLC7A11, EIF4G1, NSUN6, PEDS1-UBE2V1, PGF, NMNAT3, C1QTNF4, S100A6, RPS12, CYP2S1, CYP4F3, PGBD2, TTC17, DCAF17,
TMBIM1, EGF, TJP1, NAA20, TMEM239, HSCB, NMRK1, ZNF354B, ZNF449, S100A11, SPATA33, PNOC, IFT80, RHOBTB3, MDP1, PROKR1, IRF2BP2, TIPE1, RNF149, RHBDD1, CDH1, MFNG, CEP78, VTA1, COX6C,
SAAL1, RABGEF1, DYRK1B, ZMAT5, TMEM63B, PALS1, GCA, MAP7D2, SHISA5, CD276, ENPP1, WSB1, NSUN3, ZNF521, SGCE, RAF1, TRIM25, PRRC1, POLR3C, LGMN, SLC16A10, RIPK4, FTSJ3, RIOK2, AMPD2,
FBXW4, GALM, KLHL17, SLC25A18, LMNA, EDDM13, PROP1, RPS24, ZNF687, JAKMIP2, ELMOD3, PML, WBP1, SUGP1, LPIN1, MYLIP, CAMSAP2, ZNF710, PRAC1, FLYWCH2, GMNN, SF3A1, SSH2, FAM228B, SYNE4,
KCNC1, CHFR, BHLHA9, ELOA2, ANG, HUWE1, TSKU, DHX40, ANTXR2, DENND5A, PPP6R1, TIMMDC1, GRIA2, LCN15, EEF1B2, UNG, GPX3, ZNF200, TRAF7, AGBL4, NEIL3, PHF23, NOTCH4, JMJD4, FGFR2,
NDUFAF8, HEATR6, GTSF1L, NDC1, ATXN7L3B, FUCA2, SERGEF, ALS2, TTC19, GSDMD, MTHFS, WDR38, CFAP97D1, ILDR2, FBXO31, C1orf105, SYTL5, ANAPC2, TENT5B, TOP3B, CDKL3, SRA1, ANKHD1-EIF4EBP3, SLC25A53, MAF1,
CCDC42, ACSL6, CRB1, KLHL10, CDX2, PKP1, ZNF696, UQCC3, VSIG10, TMEM256, CLPP, ACTR8, DLAT, ATP6V1A, NXN, TMEM191C, ARHGAP33, MMP15, TFAM, STX7, WASL, SMTNL2, FOXL2, RNF5, PIK3CB,
ELOVL3, PPOX, GYPB, CCDC177, TG, PNPLA5, ZNF84, NOTO, TPRX1, CNFN, ATG4D, GCLC, CEBPD, RREB1, PIH1D1, PHC1, DOCK2, GPR132, LRIG3, WDR12, ANKS4B, ACSF3, AURKA, ZC3H15, HOXC6,
TOLLIP, MSMB, ELMOD2, RELB, ID4, ZNF566, CD99L2, AP5B1, MBNL1, CRLF2, TJAP1, SCG3, CDC23, ULK3, ARL5B, PARP11, SMU1, IPO7, WDR5, AARS1, MALRD1, NABP2, OR2F1, PSMD12, CCNQ,
RASSF1, TRMT10B, MDH1, TNFRSF11A, GPR135, MITF, PRTFDC1, TROAP, HYDIN, GPRC5A, URB1, CRY2, ZNF148, ARSA, SUPT4H1, ATP5IF1, C12orf60, DTNBP1, IGF2BP2, PGRMC2, ADPGK, EDDM3A, MYH9, MMUT, TUSC1,
PATJ, SLC33A1, RALGAPA1, ARFRP1, CFAP99, CIROP, TMEM198, ARAP1, PTER, UNC80, MEIS1, CMTM8, KCND3, MAP2K1, CD164L2, ACLY, POLR1B, SVBP, CHTF18, EIF4G3, TMPRSS12, CERS5, MEF2A, AGBL5, GLO1,
TRAM2, RASGRF1, HTR5A, MYG1, CHCHD3, RAB33B, GCDH, RNF19A, UTP3, SLC41A3, CZIB, EVPLL, PRSS22, BTBD10, GBP4, SLC52A3, MINK1, CILP, PLEKHG1, HNRNPF, PRPF38B, PPP1R3G, MAP3K8, TBC1D2, ARHGAP30,
CDKL2, TCF15, FZD9, NPB, SEPTIN9, C8A, GLYCTK, PICK1, IFT88, FGF9, TUFM, TIMM9, MBD3, PSME3, RPL35, TMEM230, B4GALNT4, PIAS2, FKTN, BAHCC1, SEC63, PRXL2B, NTMT1, SMAD3, ZGRF1,
SLC7A10, HADH, MAPRE1, LTAP1, TPP2, DHDH, MPHOSPH8, F2, ALAS2, ZNF468, CDCA5, HMGA2, EIF1, SRP72, ZNF629, RBL1, INAFM2, HIGD1C, COMMD5, OXR1, SYCP1, TACC1, ARF5, U2AF2, SORBS1,
TMEM220, TMBIM6, EVI2B, MYNN, PLEKHA8, HDLBP, G2E3, TEC, GNPAT, CASS4, FASTKD2, CLSPN, CATSPERQ, ZBTB1, EFHD2, U2SURP, LIX1L, CAPG, RAVER1, COQ10A, CACNA1S, CLDN6, PIGBOS1, FAM47E, EPHA7,
SH3GLB1, CHST1, SPATS2L, KRTAP2-3, SNUPN, UGP2, ENOX1, ADAM18, RFLNA, ILF3, PEAR1, ENOPH1, GPR20, TMX4, DHRS11, RNASEH2A, ANLN, RNF166, BRIP1, ARHGEF18, ARHGAP25, CAPN12, POLA1, ZNF785, CDKN3,
LBX2, FILIP1L, BBOF1, GTPBP2, GUSB, CLSTN1, MTERF2, CD53, CHRNB4, FAHD2A, INSYN2A, SMG1, UBN1, MRPS26, NXNL1, TDRD10, SCGB2B2, PNRC1, SLF2, CRHBP, CPSF2, TRPT1, PPP1R13L, ATM, OSMR,
PATL2, CROCC2, MARVELD3, IRF5, GZF1, STRBP, DYNLT2B, PTK6, KLHL24, MYLK4, ESPN, CLCN4, FBXL15, SSMEM1, GOLT1B, CYP3A43, ZIC2, COPS7B, SERPINB1, NKX2-5, KIF1A, MRPL52, SLC20A2, KBTBD2, PCGF6,
JKAMP, ZNF598, DNAJC13, UPF2, INTS14, PREB, AAGAB, PPAN, LTV1, CCNA2, COL6A1, LZTR1, ABCG5, RPL36A, CDK6, AKT1, SLC25A5, RAB3A, TBC1D8, INO80B-WBP1, PREP, LNPK, PLEKHA4, EXOC2, TIPRL,
ALKBH6, SAPCD2, MYL6B, FAM227B, MPHOSPH6, SERTAD3, ONECUT1, IQCN, ABHD15, DEPDC1B, SMAD5, APC2, NATD1, DNM1, MRPL13, CHCHD1, TMED5, PAN3, ARHGAP44, SERPINA5, ZCCHC2, TBC1D29P, FANCA, OSBPL5, N4BP1,
NOCT, KDM4A, RFTN1, TMEM101, AVPI1, WDR91, LRRFIP1, STX11, ZDHHC7, RDH13, ALG13, ANKRD20A4P, DISP3, B3GALNT2, TRPV3, MIX23, UBA5, HAUS7, NELFE, MEX3D, BEND2, ZNF593, APOC2, CAP1, ABHD12,
RPS18, L3HYPDH, TMT1A, CDCA7, QKI, NKD1, FAM3B, PGAP6, ADIPOR1, TSNAX, FGF3, GCFC2, NPR1, PRCD, NOL7, SAMTOR, HS3ST2, ABCB6, SERTAD2, SLC12A5, AADACL3, POU6F2, NTN4, MDM4, TLCD3A,
KCNC3, RPS6KL1, TMEM231, LIMS1, WDR45, HPF1, FRMPD1, OSBPL8, ZDHHC6, DENND4B, METTL25, STN1, C14orf132, ARF1, WNT1, POLR2B, FOXA2, TOMM40, C8orf44, AQP7, CELF1, UTS2B, SLC1A4, CORO7-PAM16, HGH1,
ZNHIT2, PGM3, OPRK1, PRICKLE3, TRDMT1, NUDCD2, CBARP, DLX3, RNF141, NOM1, NRBP2, FUZ, TLR4, MACF1, NDUFB4, UGGT2, YTHDF1, RRM1, APOBEC3C, POU4F2, SUPT7L, RILPL2, DPH2, NTAN1, PEPD,
SPACA3, MAP3K11, PCYOX1L, NARS2, NSL1, RBL2, NLGN2, RPS21, SEC22C, C16orf54, LSM10, DPP7, MS4A1, C1GALT1, PLEKHA5, SEC62, DNAJC25-GNG10, SLC38A2, NEDD9, FKBP3, DUSP6, NDUFAB1, MAP6D1, RBAK, TTC31,
RASGEF1A, PPP1R13B, EIF4EBP3, SYN3, SNAI1, HOOK3, SYP, SLC9D1, ADGRE2, HOOK2, XPOT, CNOT8, PHAF1, SH3YL1, ZNF567, PIBF1, SNURF, ADRB1, NR2F2, TMEM121, TTC21A, LOC400499, ALDH3A2, NTPCR, NUP43,
PGLYRP3, SPAG17, CABLES1, COQ5, KCNA4, QARS1, SMG5, RPAP2, EPHA10, SSUH2, ZNF488, FBRS, CNTLN, TSNARE1, RBM11, ZNF681, RACGAP1, GPR37L1, CCDC22, FAM114A2, IL18R1, TXNDC15, PJA2, FSIP2, H1-8,
CSNK2A2, BHLHE40, IPPK, ALPL, NCOA6, STARD3NL, MRPL55, ZNF563, POLR2L, IL4R, TIMCC, TMEM144, SPEF2, ZDHHC14, CTCF, DZANK1, TMEM218, ZNF326, COL17A1, ZNF8, COQ4, MOB3A, RHBDF2, DENND4A, EMD,
SCGB1D2, PTGFRN, WNT6, FOXI1, DOCK9, PSMC5, AIP, GCSAML, KCNV1, PCDHGB5, MAN1B1, CNDP2, STK40, HOXA7, RGS14, PIGP, RPS6KC1, MOXD1, IGSF23, GNG5, AZU1, PPP1R1A, ENTPD8, HLCS, AAMP,
PUDP, ZYX, APOOL, TMEM215, BCAP31, MRGPRF, NDUFAF3, PLAAT4, PRSS21, KLK1, KCNH3, KDM8, EBF4, FOXQ1, KLHL42, POLR2I, ZMYM5, DYDC1, FCER2, VTI1A, TEX22, ARHGAP20, RTN3, TUBB, GABRB2,
LHFPL2, TMEM179B, MYO5B, CYP2J2, RPL6, SNX22, SACK1G, POLDIP3, CD58, NTRK3, ACAD9, KMT5A, AFF4, REEP3, TGFA, HNMT, TMEM50B, KIF13B, CAPN14, GCLM, INSIG1, COL8A2, AKR1A1, MEST, KIF19,
SOAT2, ST8SIA6, SLCO4C1, UBE2F, SS18L1, RFK, TMCC2, IFT74, GOT2, ZCCHC12, SLC25A23, NAA35, INPP5E, INPP5K, SYT13, DDX5, BMI1, ZHX1, C19orf48P, ABHD14A, ZNF426, GALNT18, TEKT5, SCARA5, TBCEL,
COG1, RAB6C, SDCBP, DR1, ARHGAP11B, SLC4A8, MAK16, RIMOC1, DTL, HOXB2, DCAF13, ZNF626, PARP3, CCDC117, MSL2, ZNF34, ASCL1, MAG, PMF1, INPP4B, RWDD3, RALGAPB, TPGS1, LRRC15, DGAT1,
FES, AGO3, ZNF654, SYNGR1, FABP5, PRPF31, NECTIN2, REEP5, HIPK2, RFPL2, FCRL6, PLA2G4D, YBX1, FAM131C, FGG, ATP13A2, ZNF829, RASAL2, PGM1, FZD3, TRA2A, TIRAP, FBLN2, ENHO, MZT2B,
POLG, MRPS11, RBP3, TMEM97, GALNT13, CAPN7, UNK, CATSPER1, APOL3, NRN1, DYSF, CDIP1, NUCB1, ZNF101, YY1, EIF2B2, ARHGAP8, CLPTM1, VPS53, TMEM184B, TH, CYB561, CSTB, ZBTB33, AIFM1,
VAV1, SEMA4F, ALDH1A2, DTWD1, RAET1L, TBC1D12, KIF26B, UNC13A, CNTNAP2, UBE2Z, ACP5, MDH1B, PAQR7, EPS15, CCDC157, IL1RAP, TBC1D10B, EBF3, AKAP1, VTN, TET1, RICTOR, ADCY9, TUBB3, PACRG,
BTG1, NDRG1, DNAJB5, WSB2, LRP5L, ADCK1, ZNF649, PEAK1, ANKRD45, PSMA2, MINAR2, NUDT19, CABP1, KLF4, KMT2C, ZBTB41, CCDC71, TCTA, FAM222A, TP53, RAB4A, S1PR4, ATP1B3, NDC80, CCDC85B,
C8orf76, ASB1, BLMH, ETF1, TIMM29, TRIM6, KPNA7, PRSS57, ZNF653, CDC34, ZNF814, PM20D2, OTOP2, MORF4L2, FBRSL1, P2RY2, PDCD10, ACTR1B, PCIF1, ZNF764, PKHD1L1, DNASE1L1, TIMM17B, YDJC, PADI2,
TBC1D24, GATAD2A, PNMA5, ADPRH, ARK2N, SOX9, IL12B, IFNL4, ALDH1L1, SUSD6, TK1, COA5, ALG6, ALDH1L2, MRPL11, PPARA, RAB14, MTHFD1L, ZNF619, PRPF38A, SLC25A25, MUC1, ZNF730, SLC26A9, STOX1,
KLHL26, CCT5, NUDT7, KCNJ12, PRKCZ, SDK2, NSDHL, ADAMTS19, MRPL34, AP1M1, RPS16, SLC25A11, SNX33, NEK3, CCR7, MIDEAS, ERVW-1, STAR, RHBDL2, PPCS, MMP16, SMARCD1, TMEM41A, GANAB, CHMP2B,
BCAR3, XXYLT1, BFSP1, AP4M1, FBXL3, RPS14, AK8, STAG1, ITFG1, IL15RA, POLR3E, NAB1, INTS5, TFR2, MSANTD2, THG1L, RIPOR1, OMA1, CATSPERB, CCNT2, AGMAT, GCNT3, DHCR24, ZNF213, ZNF425,
CHMP6, TMEM105, CD302, SLC8A3, TWSG1, NAP1L4, CXXC4, DEF8, PMM2, CBR4, SEC23IP, RLN3, SLC45A3, NFXL1, RPS8, MAF, TUBGCP6, WHRN, GALNT2, CACNA1F, GPM6B, TGM1, PFN1, GSG1L2, C12orf42,
RWDD2A, BTF3, GALNTL5, KTI12, TRIM65, MXRA7, SERPINI1, DEF6, LYPD6, KCNF1, C1QTNF12, SMC1B, BRD9, RPS26, CRTC3, FCRLB, TRIM4, KRTCAP2, RABEP2, GBP5, NEURL1, TIMM10, CLSTN2, EI24, SON,
SLC25A14, UBE3B, DCAF11, PDXDC1, SIK2, RPL24, FTCDNL1, CDC6, CASZ1, STEAP4, MRM1, NSUN7, ZNF853, GDF15, FNDC4, CRTAP, HM13, COMMD3, NCAM1, CALML3, CADM4, PDE6G, HAMP, SMIM39, PCNP,
SRRM2, DHX34, F13A1, TTC23, NUP155, CAT, GHITM, BNIP3L, MSANTD3, ZC3H8, ATF2, PLD1, TET3, SIAH1, ZNF71, CRIPT, HESX1, COP1, PRDM16, LCN8, NDUFS7, TMEM229B, ZNF789, PLXDC1, SMURF2,
SNX2, PCED1B, ACTA2, ZNF430, ORMDL3, ATF3, SCML2, LRRC71, FGD4, SMCO1, MRPL46, FAM24B, CACNA1C, NUDT9, LETM2, TMEM25, BLOC1S6, C14orf180, HEMGN, CLCN6, GARNL3, MAP3K1, PMVK, PHPT1, SMPDL3A,
SMARCC2, SNX5, MEMO1, THAP12, SERHL2, EIF4E3, BCL6, KMT2D, COMT, PJVK, RUVBL1, MRPL24, LDLR, PTBP1, CFAP97, TEX264, ELAC1, KYAT1, MRPL58, HBS1L, TBC1D30, PEMT, UBXN6, HACD3, SLC35G1,
ADCY3, DNAAF1, FKBP10, PHYKPL, ASAP2, TCIRG1, ISCA2, BEX4, PARP1, TSPAN19, TMEM69, E2F6, ANO9, ASPH, ISY1, ARG2, COA3, RGS5, TSPAN17, CFAP20DC, KRTAP10-1, UNC5C, SPIB, FSTL5, SLC28A1,
DIP2C, CTNNB1, C2CD4D, SEMA3B, TNRC6B, PIK3R3, RNF135, MTIF2, LARP4B, MEX3C, RAB17, TTLL12, BRK1, ZNF552, ADD3, IPMK, SIRT3, SLC25A43, TPD52L1, ZFTRAF1, LRBA, GMPR, RFC1, HOXA2, NCOA7,
ECI2, COMMD4, C22orf15, POLL, CLIP4, CHCHD2, B4GALT1, RHBDD3, CDH22, ZNF599, PLXNB1, BCL2L12, KCTD21, CYP39A1, TEX19, HPS6, RNF26, BDP1, COX5B, SPPL3, ZMYND19, TPSG1, RPL18, AMZ2, COMMD1,
UQCC6, TAF4B, CLGN, RPL15, PDE3B, ZNF267, ARAP2, GPR143, USP40, PTGES3, KDELR3, DHRS13, CLDN3, KRT78, PRKCH, TBPL1, VAV3, CPEB4, GSPT1, SLC23A2, CCDC28A-AS1, AOPEP, APOBEC3B, CCDC124, ACOT9,
PRKRIP1, FANCL, FKBP1A, UPRT, UBE2J2, MLF2, PRKACA, FSD2, IL11, PKN2, FAM8A1, ZNF420, MCM3AP, ZNF250, MZF1, MYMX, IKZF3, RRAGA, GORASP1, GLRA1, MCCC2, SYNCRIP, SIPA1, HLA-DMB, KHNYN,
SIAH2, TAF1B, SEMA4A, EPS8L1, PABPC1, NLGN1, P2RY11, RAI14, CSRP2, GABPA, SHPRH, CCDC138, CCS, SLC39A13, CDK8, MESP1, VAMP7, TIGD6, LBH, CDH23, KLF3, FBXL16, CFAP58, AFMID, C2orf72,
CCDC87, LILRB3, ZNRD2, GNAL, ITGB8, FSTL3, CLMB, PHKA2, TEX38, ATP2A1, THNSL1, DDX46, CUL4A, TTC28, SHF, ADAMTS15, IKBKE, ZNF630, DSP, SSU72, ZP1, BAHD1, ATP12A, SLC30A1, STYK1,
MAP2, SPRR2A, SLC1A5, CACUL1, DENND3, E2F3, TMEFF2, RASAL1, CGGBP1, TAF12, DPYSL3, ZDHHC21, OXTR, CIMIP1, PFDN5, TNFRSF4, GOLIM4, METTL1, P2RX7, ZNF365, CHPF2, DIABLO, JPH2, CLEC4M, CTSZ,
ZNF596, P2RX6, MRPS17, MINDY4, SAA2-SAA4, AP2A1, OCIAD1, GPRIN1, CD52, IGLV1-47, C14orf119, ABCG1, HOXA5, FAIM2, SLC30A3, CYB5R3, UTP4, FTSJ1, ALKBH5, GTF2A1, TGFB1, CEACAM7, NT5E, CHST8, FAM169A,
TPGS2, SNAI2, CYP46A1, PIGB, IFT122, MBNL3, NUP85, SOX8, ZKSCAN8, FLI1, SPRED2, TMCO6, SERPINB9, SPCS2, BICRAL, MED13, AIF1L, TRIM50, HEATR1, TMEM181, PRR3, IL21, PIPOX, SEMA6C, S100A5,
STAP2, CCDC74B, PTGR3, CDA, FAM193A, SACK1C, DLX1, PYGB, EHD4, MAGEA4, ALG14, FBXO34, UBE2QL1, IDH1, BBS4, KPNA2, GSTA5, ERVMER34-1, BAG6, USF1, IGFLR1, CBLN4, ZNF574, PTK2, ELF3,
PLEKHF1, RYR1, WHAMM, NPAT, GJB7, PCBD2, HACD1, P2RX4, ZNF557, SCML1, KCTD16, HAL, SAFB, SIM2, VARS1, CASD1, MTPN, FASTKD1, CR2, REPS1, CCDC57, AMHR2, POLG2, ZNF7, NOP14,
TDRD12, PLEKHM1, SRRM5, ARSG, AGT, LSM12, BCL7C, SUFU, CTR9, PSMA5, IGSF9, SIPA1L3, GMFG, CCDC73, TTK, MIGA1, MGAT4B, PCTP, SEPTIN10, SIGMAR1, SLC7A8, UCHL3, IL13RA1, FBXO41, TACR3,
APOBEC3H, THAP10, RPIA, INS-IGF2, C21orf91, PHF13, SLC66A2, COXFA4L3, SCN4B, CACNG7, SGPL1, SRGAP2, CD300LG, RCE1, YEATS4, ODAD1, ARHGEF25, GK, ZNG1E, ACER3, DOK2, STAG2, TBC1D8B, HEPACAM2, SRARP,
AKAP14, TCFL5, GRK6, XPO7, PLXNB2, QPCTL, TMC6, SLC66A1, IGLV3-12, AKAP13, SMIM5, DKK3, MCOLN1, RAB10, BCAR1, HMGB2, FAM20A, ZRSR2, KLHL21, FRAT1, SPATA17, MMRN2, RFTN2, PPP1R3F, GALNT14,
C7orf33, NT5DC3, ZNF20, CYP1B1, GPR107, LRRC8A, AZI2, BCO2, TNKS2, SFXN1, KAZALD1, FLNA, RFLNB, ATXN7, PRSS35, PIH1D2, RAN, ENTPD7, TCF3, CYCS, PLSCR3, BBOX1, CACNB1, PDE7A, MTCL1,
SEPTIN2, INO80E, RSPH3, TTBK2, PPFIBP2, SPAG5, DYNLT1, IQGAP1, LYNX1-SLURP2, CSF1R, SLC4A1AP, RPTOR, KLHL7, CRYBB1, CCDC91, SATL1, NT5C3B, NRCAM, DRC5, SYT6, ATG16L1, ZNF667, ZDHHC19, TRMT61B, DGAT2,
UQCRC1, IFI16, SYBU, CRK, CYREN, IL34, SLTM, PANO1, PRRG4, DOK5, NRL, CLP1, APBB1, GPR173, GPC1, RPL31, BUD13, CFAP74, ATAD3B, DBNL, ZC3H12C, CNST, ERAP1, EDC4, MRPL40,
WDR89, SMIM12, ANKLE2, VWA7, FGD6, IMPG1, MMEL1, MYBL1, FAM237A, IGLV6-57, NR0B2, SF3B3, KCTD5, PHF6, LRRC37B, ACSS2, IRF3, ITCH, DAGLB, DTNA, GFUS, NEFM, RO60, TFRC, LTC4S,
ZSWIM1, HOOK1, ZNF442, DEK, DEPDC5, THSD4, PABIR2, PBK, RELL1, IL7R, KANK4, LCNL1, ORC3, ADM5, YPEL2, TADA1, ADAMTS9, NDUFC2-KCTD14, MRPS18C, FBXO9, THOC1, SIN3B, POM121, DDX47, KCNH2,
COASY, FGFR1OP2, PXN, KCNN1, SMIM20, APBA2, VAMP4, CD320, IGLV3-25, EVX1, FLCN, SYNGR3, SGMS1, ASB3, NDUFA3, TOP2A, ZNF548, AKR1B1, LAMA4, SNN, SKIC3, MGME1, PIK3AP1, TNFAIP1, FSTL4,
UBB, ZNF33A, MED26, SNAPC2, RAB11A, PSMG4, LRRC7, CFAP96, HIPK3, GJB3, ATIC, HOXB9, RPS6KA1, TMPRSS6, GSDME, RSPH1, L2HGDH, USF2, ZEB1, GPN2, NIPAL3, SOBP, BLOC1S4, GYS1, SMIM13,
PLA2G12A, H2AJ, LCA5, NUP107, GLMN, TRIM15, FRMD6, ZNF672, CNR2, RNF11, SMIM1, LARS1, VAX2, WDR73, SUN2, NFE2, ATR, MED12L, KAT2B, MGMT, ZNF597, SEMA3F, CYB5D1, EMC4, KCNQ4

Transcription factor: NR2F1 (nuclear receptor subfamily 2 group F member 1)
